ZNF443 (Homo sapiens): relations recorded in curated interaction databases

ZNF443 interacts with BCL6 (IntAct/BioGRID) [PMID 16147992]; CAND1 (BioGRID) [PMID 21145461]; COPS5 (BioGRID) [PMID 21145461]; CUL1 (BioGRID) [PMID 21145461]; HNF1A (BIND) [PMID 14988562]; HNF4A (BIND) [PMID 14988562]; SAAL1 (BioGRID) [PMID 32296183]; SET (HPRD) [PMID 11231286]; TRIM28 (BioGRID) [PMID 33961781].